Organism: Rattus norvegicus
Source: Rat Genome Database disease ontology annotations
Evidence codes: ISO sequence orthology

Genes annotated directly (1):
- Rnu6-1 (RNA, U6 small nuclear 1): ISO from ClinVar; ISO from OMIM

Disease: retinitis pigmentosa 103
A retinitis pigmentosa that is charaterized by onset of night blindness and/or loss of peripheral vision in adolescence and that has material basis in heterozygous mutation in the RNU6-1 gene on chromosome 15q23.
Identifier: DOID:0051094
Parent terms: is a autosomal dominant disease; is a retinitis pigmentosa
